cardiac right ventricle formation (GO:0003219)
Mus musculus, miEAA, GO Annotations indirect mature

microRNAs (10):
- mmu-miR-139-5p
- mmu-miR-146a-3p
- mmu-miR-146a-5p
- mmu-miR-146b-5p
- mmu-miR-1a-3p
- mmu-miR-34a-3p
- mmu-miR-34a-5p
- mmu-miR-34c-5p
- mmu-miR-363-3p
- mmu-miR-380-3p
